Organism: Homo sapiens
Source: Enrichr
Each entry lists genes read from a pathway figure of a published paper.

PMC7477642 F2: RAD51, KIT, TAFAZZIN, PLP2, PTEN, AMH, MTOR
PMC7887252 F8: NT5E, ENTPD1, ABCC6, ENPP1, APOE
PMC6144698 F1: SOCS3, EGF, CNTF, STAT3, HGF, LIF, OSM, TGFA
PMC7324848 F10: BRD4, CDK9, TF, TRF, AFF4, ELL2, ELL3
PMC7233810 F5: MVK, PMVK, KLHL27, LSS, HMGCR, HSD17B7, DHCR24, MVD
PMC3970924 F2: SRC, JUN, FAS, FOS, PTEN, TNF
PMC7716145 F3: MYD88, IL6, TRAF4, TRAF6, TNF, TRAF2, IL18
PMC4612627 F3: EGF, MYC, PTEN, ELK1, EGFR
PMC6942807 F2: TXN, GCLC, PRX, GSR, GSS, SLC3A2, SLC7A11, GCLM
PMC6338478 F8: IRS1, IRS2, IRS4, TYR, MDM2
PMC7982634 F1: ENDOG, CASP12, CKM, BAX, BID, ATF4
PMC2809919 F2: SHH, SMO, FOXF1, GLI2, GLI3
PMC6822174 F1: ACLY, FH, FASN, ACY1, GLS, FLNB
PMC7509998 F1: NOTCH3, NOTCH4, NOTCH1, JAG1, JAG2, NOTCH2, FURIN
PMC3728221 F8: PIGQ, CASP9, BAX, CASP3, FADD, MMP9, GPI, SKP2
PMC7957534 F3: DPAGT1, APC, RAC1, ROR2, DAAM1, CTHRC1
PMC6925523 F3: MAVS, IRF3, NLRP3, TLR9, CGAS, IRF7
PMC8058464 F1: IL4, FAS, STAT6, PDK1, SIRT1, MTOR
PMC7469327 F3: MYD88, GSDMD, PANX1, NLRP3, TRPC1
PMC3822800 F5: TLR2, TLR1, MYD88, TIRAP, TLR6
PMC7920043 F1: COL1A2, SMAD3, SMAD2, SRC, SMAD5, SMAD4, EGFR
PMC7667664 F3: IL6, CD4, AXL, LRP1, CD47, GAS6, RANBP9
PMC6982256 F5: RHEB, ULK2, TSC2, ULK1, TSC1
PMC7463618 F3: CPT1A, FASN, UCP2, NOX4, NLRP3, CD36, TLR4
PMC7192953 F4: RAD51, POLE, PARP1, LIG4, BRCA1, BRCA2
PMC7846970 F3: SRC, MAS1, MMP8, MAK, NIT2
PMC6752729 F1: TGFB1, CDH2, CDH1, CUL3, NLRP3, MPO
PMC7643606 F2: TLR2, GSDMD, SYK, MAK, NLRP3, TLR9, TLR3
PMC7359322 F6: MVK, CAD, MVP, ME2, KLHL27, MVD, COMT
PMC7374866 F7: BAD, CDK4, BCL2, BAX, BID, MCL1
PMC4790094 F2: BCR, LCK, MAGT1, STAT3, TRPM7
PMC7147523 F4: CSF1, SIRPA, ATM, PAM, CD47
PMC6626573 F6: JUN, APC, TLE1, TAFAZZIN, MYC, AXIN2, FOXM1
PMC7017348 F5: ZEB1, FN1, TCF4, ZFP652, IGF1R, NUMB, ZNF652
PMC7520849 F1: GEN1, RAD51, SLX4, DNA2, BRCA1, BRCA2, PALB2
PMC7990354 F1: GSK3B, APC, LRP6, AXIN1, LRP5, ROS1, AGT
PMC7694686 F1: SRC, GSK3B, APC, MEMO1, IGF1R, CLASP2
PMC7977035 F1: DES, EBP, SC5D, DHCR24, DHCR7
PMC7139810 F7: PSAT1, MYC, PHGDH, EZH2, ATF4
PMC6973012 F1: IL22, IL33, TSLP, IL22B, IL25, TNF, MBP

Collection: PFOCR Pathways 2023
